# MP_DECREASED_CIRCULATING_ADRENOCORTICOTROPIN_LEVEL

Organism: Mus musculus
Source: MSigDB 2026.2.Mm, Mammalian Phenotype Ontology

decreased concentration in the blood of the pituitary hormone that stimulates the secretion of adrenal cortical steroids and induces growth of the adrenal cortex

Members (12):
- Avpr1b (arginine vasopressin receptor 1B)
- Cpe (carboxypeptidase E)
- Ddx20 (DEAD box helicase 20)
- Lif (leukemia inhibitory factor)
- Nr3c1 (nuclear receptor subfamily 3, group C, member 1)
- Ntrk2 (neurotrophic tyrosine kinase, receptor, type 2)
- Pde8b (phosphodiesterase 8B)
- Pomc (pro-opiomelanocortin-alpha)
- Pou1f1 (POU domain, class 1, transcription factor 1)
- Ptger1 (prostaglandin E receptor 1 (subtype EP1))
- Ptger3 (prostaglandin E receptor 3 (subtype EP3))
- Tbx19 (T-box 19)

Exact source: MP:0002664
